HOXC6 (homeobox C6)
Homo sapiens, ChEA3 tissue library, prostate

Content: genes co-expressed with the factor in samples of this tissue

Co-expressed genes (300):
SEPTIN3, NALF2, GRK1, ALOX15, ADGRL1, TMEM63C, FECH, CSAG3, CPT1A, ABCD1, GLYR1, ECH1, NXPH4, ASPHD1, EEF1A2, FOLH1, ZIC2, CBX8, GABRB3, PRKD1, RAB6B, NETO1, REPIN1, YWHAE, KDM6A,
MAGEA6, PACSIN1, NIPSNAP1, CSAG1, DIRAS1, NDUFB4, CBS, ODAD3, MAGEA3, MAGEA2, SOX8, HOXC13, AIFM1, HPR, PAK4, PIERCE1, STEAP1, PRKACB, PLEKHB1, SYNE4, GTF2H2B, PCCB, GSC, GTF2H2, HOXC4,
MAGEF1, HTR2C, RP11-555K2.2, RAB3A, FGFRL1, MAGEA2B, WDR88, MPP2, ATP4B, MRPS27, FBXL17, PIK3R2, GSE1, RAD23B, ATP6V0E2, PNMA6A, MLLT1, ACAT1, GTF2H2C, CYP2C18, ETFA, STXBP5L, SERF1B, PNPO, PMS2,
APLP1, OSBP, RTL6, LMX1B, WSB2, PCYOX1L, LDHD, RTN4RL2, TLE6, MAPK8IP1, PODXL2, DLG3, EPB41L4B, EARS2, LPCAT3, MB, MCCC1, EN2, PFKM, PRDX2, LRFN1, GTF2A1, IVD, CNDP2, JPT2,
MME, ECHS1, SMARCE1, UBFD1, RBM15B, ST3GAL1, CPNE3, DYNLL2, CKB, GTF3C6, FANCF, PDHX, EDA, LHX2, C16orf96, SRSF8, RPL23, TTLL12, TAF15, EID1, WASF3, HNRNPL, GPRASP2, ZNF467, MLF2,
AP1M2, MAGEA12, SPATA20, GAMT, MLX, NACA, CCDC106, RP11-341B24.3, MYRIP, EIF2AK1, RP11-496I2.5, LARS2, POLRMTP1, NUDT19, CS, RASSF3, NCAM2, MID1IP1, LYPD8, SMKR1, HNRNPA1P16, PEX5, CHCHD10, CSAG4, YIF1B,
POLD2, ELL3, MAGEE1, TNFSF13, MBLAC2, YWHAG, PEBP1, EIF4G1, HSPE1, SNRPN, PNMA3, FOXRED2, MACIR, PPP3CA, PANX3, SNRPD3, ZBTB42, FMC1-LUC7L2, CYREN, AIDA, RP11-266L9.4, RCN2, ACY1, RP5-1028K7.3, BP-2171C21.6,
PRPS1, DDC, TUT1, TTLL6, MACROH2A1, AGK, ARF3, GRINA, HSD17B1P1, CAPRIN1, ZBTB45, ATPAF1, PHYH, TNPO2, MAZ, TMEM179, ENDOD1, CAMKK1, RAB26, SLC25A10, ZNF287, CTBP2P2, RGS9BP, TBCA, ZNF239,
CBX2, GPR158, DHFR, CYP2C19, PRPF19, MMP15, MTCH2, TSPYL4, MAOA, THNSL1, DYRK1B, STRBP, CHAMP1, BEX3, CBX6, ST13, SRP14, HNRNPUL2-BSCL2, PYM1, MEX3B, GALR3, NDUFB10, UBB, AOC2, FAN1,
MYO5BP2, RPL7A, SNX18P23, GRB10, GPI, STIP1, PIK3CB, RMI1, TSLIG3B, LARP1, EFNA3, ASNSP1, SLC27A2, ATIC, IPO8, RPL22L1, RTN3, EXOC3L1, ERI2, RMDN3, GLYATL2, ECHDC3, PDX1, CHPT1, SMN2,
FAM218A, NEIL2, RP11-467L19.11, ZNF682, SLC25A11, HOXC12, NECAP1, MLST8, CLDND2, RUVBL1, HNRNPK, HNRNPF, RP11-178C3.1, RPL6, SMIM45, HDHD2, CCDC78, FARSA, MIMS2, FRG1BP, PAICS, RBM4, ZNF821, NSF, ZNF232,
UQCRC2, TTYH2, PQBP1, GPAM, POLR3H, MRPL49, COL26A1, EEFSEC, CELF1, MDH2, SUCLG2, HOXB13, FRAT2, C11orf71, WNT10B, DUX4L37, RBBP8NL, APEX1, AP1S1, ABCF3, UBQLN2, RNF224, TKFC, E2F3, MICU2
